Organism: Homo sapiens
Source: Harmonizome dataset TISSUES Text-mining Tissue Protein Expression Evidence Scores (part 1 of 2)
Set type: tissue
Association: protein-tissue associations from automated text-mining of biomedical literature
Measurement: association by text-mining

Genes (4547):
AMELX, AMELY, DSPP, TMEM54, ENAM, ALPP, ALPL, ALPG, AMBN, CD79A, MMP20, STATH, IBSP, MMP8, BGLAP, GNAT3, TP53, SPP1, MSX1, SMARCA2, SMARCA4, CNOT8, TAC1, PAX9, LYZ,
ACP3, IL1B, FN1, BMP2, AQP5, RUNX2, LTF, TNFRSF11B, SERPINF2, PHF20, BPIFA2, BPIFA1, NOTCH1, TGFB1, NGF, MMD, CDKN2A, KRT14, IRF6, CA6, MAML2, CST4, SHH, CALCA, CD4,
KLK4, CSN1S1, PCNA, MMP1, PLAG1, TUFT1, MMP2, CRTC1, LPO, MEPE, HEBP1, ALB, FGF7, MMP9, HTN1, BMP4, TNFSF11, TNF, AMY1C, AMY1B, AMY1A, MGAM, IL1A, EGFR, HACD1,
DEDD, IL6, MUC7, TGFB3, MSX2, HSPG2, KNG1, SPARC, TIMP1, CXCL8, TNC, NPS, FDPS, CDH1, MMP3, PTGS2, KRT13, AMTN, FANCL, DSG3, OFD1, DMP1, GPI, TLR2, GIN1,
MCM8, DNAH8, BMP7, KLK1, INS, IVL, DMBT1, PTCH1, REN, APH1A, EPGN, TLR4, KRT5, CD44, MUC5B, PTH, NCSTN, VIP, CD34, ERBB2, PIP, FGF2, CCND1, AOPEP, KRT7,
MMP25, MCAM, FGF10, CRP, CA9, CEMP1, DEFB4A, MMP13, SP7, CD68, SMUG1, BGN, ENO2, SMCP, KRT8, PLCB2, TIMP2, CD6, CAT, PLG, PHEX, TRPV1, F8, HRAS, DEFB1,
PIGY, BARX1, MNX1, KRT20, DCN, FGF1, CAMP, TRIM21, ICAM1, TSPO, HBA2, MUL1, CASP3, HSPB7, JUN, TP63, COL1A1, PITX2, DSG1, TBX22, ATP12A, F2, ATP4A, ODAM, CFTR,
CTNNBIP1, PTER, FOS, ELANE, PLA2G1B, CST1, CA2, NANS, MGP, CALM3, CALM2, KRT4, CALM1, ACE, FGFR2, SLPI, COL17A1, NES, HBA1, VWF, PDLIM7, TNFSF13B, FGF8, IMPA1, MIB1,
PDGFB, IGF1, CCL2, TBX1, FAM20A, NPY, NOVA2, MKI67, GLB1, CLPTM1L, ARPP21, CTSK, FLG, TGFBR2, SACK1H, SOD2, HMGA2, NT5M, FGFR1, NOG, ITGA2, KLK11, EDA, TGFB2, OSR2,
RO60, BAX, AR, COL7A1, FGF23, SDC1, SIGLEC10, GJA1, CA3, KCP, DNTT, SGTA, MUC1, SOSTDC1, BPI, CST2, MAEA, GUSB, CTSB, MPO, FGF4, VEGFA, KRT19, FMOD, DLX3,
TAS1R2, P2RX3, NECTIN1, THY1, KAT2B, WNT10A, F3, COL1A2, DLL1, DSP, SMAD2, KRT10, AXIN2, HSPA4, PRPF3, OMD, NCAM1, LAP3, BMP1, ADSL, TRPM5, CCN2, GSTM1, AKT1, CA8,
DEFB103B, ACHE, PRTN3, PKD1L3, KCNK6, PDZD11, MMP14, PRH2, FLNA, GALNT12, RING1, CTSC, S100A9, LHX8, VCAN, MAPK8, B4GALT5, NANOG, PTHLH, MUC19, BCHE, GP5, BDNF, GLI1, NGFR,
ANGPTL6, TERT, MDM2, B4GALNT2, TNKS, TF, PPA1, GOT1, S100A8, ASPN, HSPD1, GOT2, LEF1, NBL1, EDARADD, CTSS, POMC, FTH1, DEFB103A, CTRL, FTL, CLDN1, IL10, HTN3, ACTG1,
HM13, KRT18, TG, AQP1, CCL20, PIGR, PSENEN, PDPN, SOX2, TACR1, FBN1, CTSG, EWSR1, ACTB, SMAD4, CSNK2B, OPRPN, KRI1, GSTA2, MUC4, TAS1R3, BSG, GSTA3, MALT1, LHX6,
GSTA4, BTNL2, DNASE1, NFIB, GAPDH, GSTA1, SYP, NTF4, IL17A, KITLG, LUM, CST3, CTNNB1, BCL2, WNT5A, TRPA1, CYP1A1, S100A7, GSTT4, FFAR4, GDF5, GSTT1, CSF2, GCG, BMI1,
AHI1, SST, KRT16, LGALS7, SOST, CLDN7, PABPN1, DLX5, RNASEH2A, P2RX7, PRH1, CTSD, GP6, SLC17A5, LBP, MTHFR, SHKBP1, SOX9, CA10, WDR72, PRB2, SEBOX, BMP6, SIX3, PTH1R,
ABO, TAS2R38, VCAM1, PHPT1, ANKRD11, APEH, LAX1, NOD1, MET, LATS1, FDCSP, ALLC, B3GAT1, NT5E, TLR3, PER2, CD5, SCN10A, ESR1, FAM20C, GLI2, SERPINB1, OAF, JMJD6, MTOR,
CXCL12, CXCL10, PLAU, SLC25A3, AQP3, TGFBR1, P2RX2, IFNA1, IL4, LAMB2, TGFA, LORICRIN, CC2D2A, ALK, DKK1, NIPBL, COPA, OCLN, CHGA, ETV6, B2M, GFAP, VCL, FBN2, TJP1,
OPN3, IL2, PLAT, PERP, TH, FGG, CD19, SHOX, PER1, KCNMA1, G6PD, ANXA5, SGO1, CCK, STAT3, RET, TNFRSF11A, FGF3, APP, SERPINH1, FASLG, SLC4A4, ECM1, BCL6, BIRC5,
SPRY1, CALB1, ITGB1, SUMF2, CFAP45, SERPINA4, NTF3, CDKN1A, FOXP3, GJB6, TRPM8, CDIPT, ITGB6, KRT33A, F10, FUT4, MB, CNGB1, MMP7, PKD2L1, SIX1, HAND2, CLPTM1, SPRR3, STIM1,
GP2, CD86, MUC2, HAND1, SHOX2, SLC5A5, RALA, PTEN, CDK4, SERPINA1, BMP3, CCL3, IL1RN, ASCL3, ITGB4, CASP8, HLA-C, LCN1, WARS1, GDNF, ODC1, KLK13, JAG2, AHR, ATP6V0A1,
BLOC1S4, PTGER4, TMEM67, SRC, PTPN13, CHRNA4, IL4I1, B3GLCT, PGRMC1, INPP5E, GFER, CST5, THEM5, HMOX1, ERBB3, SDC2, WDR20, KRT1, SERPINB3, PRSS21, CCL13, GAL, LOX, SERPINB2, TIMP3,
MYOD1, DPP4, KRT17, GPX1, DSC3, ATP11A, FOXE1, FHIT, MYD88, NKX2-1, ITGA6, GPX5, MYOG, DECR1, SATB2, GPX4, HBB, PTGS1, SMO, PAX3, CALB2, BIRC3, CMA1, KLF4, TRPC1,
SOS1, WNT1, EMD, TIMM9, PRRC2A, SRPX2, HTRA3, NOD2, HOPX, WDFY2, LALBA, VDR, PPL, GSTP1, MYB, FST, PLA2G2A, PLAGL1, CALHM1, CCR5, KRAS, ABCG2, CD27, CXCL13, VEGFB,
EVC, MAPK3, PHF8, VEGFC, EVC2, NOTCH2, SPRY2, CHPF, PLA2G6, GABRB3, RUNX3, CD40, NOCT, NFIC, CCL5, MUC6, F2RL1, TMEM216, RPGRIP1L, LGALS1, WNT9B, CEP290, STAB2, ITGB3, CYLD,
MCM7, BCS1L, LGALS4, STRBP, NF1, WNT6, ENPP1, DBH, NOTCH2NLA, DLX1, ARHGAP29, P2RY2, SAMD4B, SPIC, LY96, SFN, ALDH2, BMPR1A, ADRA1D, HGF, TLR9, CTSL, HK1, SLC2A1, CASP9,
KIT, LTA4H, KLK3, TLR1, SP6, MCM2, GGT1, RASSF1, CD38, POSTN, SELE, EDAR, LRP5, SMAD3, LDLRAD4, ANO1, HEXA, MLANA, CHRD, KLK6, LIPI, LEP, TTR, FXYD1, JAG1,
IGF1R, F5, PTPRC, CXCL14, ACAN, NPHP1, FBL, MAPK14, FBLN7, CLDN11, SMAD7, SERPINB6, KLHL4, SKAP2, RAB3D, IGFBP3, KRT15, NRAS, LSG1, CREB1, TAS2R30, TCN1, ATM, AFP, IGF2,
AHSG, PTCH2, TGFBI, FRY, F2R, ITGAM, ADAM28, CHCHD7, KRT3, FOXP2, TXN, TGM2, USP9X, DSC2, PART1, ITGB8, EDN1, HVCN1, CRISP3, GOLPH3, TNKS2, MED12, CXCL9, CRISPLD2, HBD,
GLI3, FURIN, CA1, TCTN3, PIF1, ERCC6, FGFR3, HOXC13, PROS1, TAS1R1, LIAS, MME, EDC3, KCNA5, ANXA1, CLEC2B, ENTPD2, IL11, GAST, AIRE, PGR, KLK5, HSP90AB2P, PITRM1, ROGDI,
HPR, AQP4, DPT, CCNB1, PKP1, AGA, PIK3CA, ELN, BARX2, SERPINC1, CHRM3, SPRR1B, KLF10, PRF1, CDH2, SMR3B, AQP8, GRP, CLDN4, KMT2A, LAMB3, ODAPH, FBLL1, ITGB7, KRT6B,
PRNP, PDGFRA, CHD7, FOXM1, CXCR3, ADCY2, PFKM, PPIG, PIDD1, MMP12, KCNJ2, SIK1, SPON1, CHURC1, SLURP1, IKBKG, TNMD, PRR4, WRNIP1, CARD17P, CLDN3, AQP6, CENPL, KRT2, DENND2B,
CALR, LGALS3, GHRL, NFKBIA, XYLT1, FGF9, KLKB1, SLC5A7, AREG, SCGB3A1, ZNF135, ESD, FZD1, GDF11, WNT3, HLA-DRB1, NPPC, MPPED2, CRCT1, GALNS, SLC25A16, TRPV4, MYH3, KCNA2, SLC10A1,
CD24, WNT10B, NID1, SRY, SERPINB8, CLEC3A, LARS1, PAX2, FOSL1, RB1, DNM2, LAMC2, ELP1, VAMP2, VAMP8, MMP11, PRAMEF9, CYP2E1, SMC1A, GZMB, ERAS, F12, GNAQ, CXCL11, DAPK1,
HSPA13, TNFRSF1A, S100A4, CRABP2, TBX3, CCL21, PLAGL2, ADM, CHAT, TOMM40L, CKAP2, CNNM4, CBS, NCOA1, SCARB1, AGT, COL2A1, NR3C1, TFF3, RAB26, TRPV2, MDH2, DLK1, TRPC7, HNRNPDL,
NKX2-5, TYR, CYP2D7, CACNA2D3, STAT1, NOS3, CD36, USF2, FGFR4, H3-7, FSCN3, GSTM3, AZGP1, CLEC10A, NHS, HSF4, HEXD, PFN2, JUP, RBP2, FBXL15, MECOM, FERMT1, H3-3B, H3-3A,
TRIM37, CYP2D6, GSN, TFF1, WNT3A, RPIA, TGM1, C3P1, NSF, HP, CFP, DES, DEFB104B, FSCN2, GJB2, NRTN, WNT11, KCNN4, BPIFB1, STYK1, ERG, PGM1, FSCN1, MPIG6B, SLC35B4,
GREM2, TCTN2, CALD1, CYP1B1, GAS1, DSG2, ANKRD54, CMAHP, RCAN1, SPIB, SET, CRTC3, TIA1, MRPL49, SEMA3A, TFF2, LIG3, APLP1, GMNN, ANOS1, LIF, CXCL1, ITGA4, GGT2P, MIR137,
SNHG28, VSIG8, SCARB2, GAP43, WDR91, GPANK1, SPATS2, GLYR1, MLH1, ORAI1, OSCP1, PTGES, PKM, SPRY4, EIF2AK3, AGO2, C3orf18, IHH, CLCN7, MTR, TMEM11, HPGDS, LGR5, ATE1, SPG7,
PXN, GDF7, HOXA2, ZMPSTE24, F9, HLA-DQA1, PYM1, C3, KCNIP4, EPC2, GALNT3, SEMA3F, CPB1, PNRC1, ALDH3A1, DDC, ENG, FGFR1OP2, MUSK, CD63, PNMA2, CD40LG, ITGA3, SCNN1A, SERPING1,
TRAF6, MDH1, TFPI, CLPP, TBC1D19, NAGA, HEXB, H2AC20, CROT, PTN, CTTNBP2NL, PPY, H2AC18, H2AC19, SELL, CABIN1, WIF1, SCN8A, PARP6, P2RX4, SCGB1A1, NR1I2, PAX1, PGLYRP1, TEF,
CCR2, SP140, PIGV, GSR, DEFA4, EBF1, GH2, HNRNPC, NAAA, PSEN1, TICAM2, ASCL1, SLC35F6, SKP1, EMC8, AVP, TLR5, TNFRSF1B, PCLAF, CDAN1, PVALB, ASPA, SPARCL1, EDNRA, ST3GAL2,
ZNF444, FRS2, ITGB2, FGF20, STAG2, ID1, CSN3, MFSD1, GALNT7, FLCN, STX4, HMGB1, SFTPA1, B4GALT3, P2RX1, NDUFAB1, CXCR5, B4GALT2, PYY, F13A1, MID2, GJB1, PCBP4, NPAT, FUT2,
S100A6, KCNB1, HMCN1, ADRA1B, MAX, FRZB, OSM, MSH2, TSPAN31, CSF1, SPTA1, PSTPIP1, HLA-B, NFATC1, RIOK3, TCHH, LRRC26, CENPF, LIPF, HSD11B2, ADRA1A, TAS2R40, NOTCH4, AMD1, RARS1,
TCEA1, NT5C, CADM1, CD83, ARHGAP6, EFNB1, PROK2, CPA6, ABR, RAB27A, IARS1, HRH1, MIXL1, ZIC2, TGM4, CSHL1, CD59, MMP10, ADH1B, TWIST1, DLX6, CANX, CD80, PLS1, SFRP1,
MEOX2, TADA2B, GAD1, HAS2, KGD4, PTMS, SUPT6H, IGLV2-8, PGLYRP4, MIR146A, RARB, CAV1, IL18, CEL, IL23A, ANK1, PAX6, SH2D1A, DSC1, VIM, DHRS2, GMPS, PSEN2, HSP90AA1, COL11A1,
DKK2, MYH6, GPC3, AWAT1, GPC2, MX1, SNRNP40, ARSH, UBR1, LOXL4, CFH, CD82, TMEM44, PKLR, VIT, ACTA1, KCNA1, SIL1, LTA, LGALS7B, ADRB1, TMEM245, SCYL1, BTBD7, HIF1A,
RAC1, KL, ADRA2B, MYF5, FUZ, NMU, ZFYVE9, OAT, COMT, WAPL, FOLH1, CA4, AMY2A, PAM, BRINP2, SRSF1, LAMP2, PDYN, TUBA1A, LYVE1, CDK2, S100A2, ZMYND10, IFT122, IRF1,
ENTPD3, SERPINE1, HHAT, GSE1, CEACAM1, MAPT, IL2RA, AICDA, LACRT, CASD1, SDC4, F7, BCL2L1, DACT3, NLRP3, NBPF1, PRKAR1A, SLC4A2, CALHM3, HAGHL, TMPRSS11B, SALL3, SHBG, MID1, ABCB6,
KLK10, DKC1, GNAS, NKX6-2, ANTXR2, CSPG5, SLC5A8, UBA52, CENPH, LGMN, RCC1, GRM4, STXBP3, EZR, CLMB, CASR, MIR203A, ESR2, IK, FUS, HMGB3, CXCR4, FLT1, AIM2, NAA50,
PARP1, CDKN1B, FGF6, CXCR1, MDK, NLRP2, LCA5, CCL28, NPR1, ITGA2B, PELP1, P4HB, SSB, ANPEP, MEFV, TPM1, PPARG, HLA-A, PIK3C2A, PDSS1, ARL13B, ITGA5, TFIP11, MANEAL, NPPA,
DACT2, TFAP2A, PYGB, TSKU, RAC3, PYGL, PITX1, PRSS1, HTRA2, DDX59, ELF3, TFDP3, CD58, PANX1, RUNX1, PYGM, ATP5MJ, NCBP3, IRF5, PROM1, MIF, RNPEP, CALCR, SCEL, MNT,
CXCR2, HBEGF, ODF1, ANKH, TBX10, GUCY2C, WNT8A, CCL17, FBLN5, ACP5, SCNN1G, MPZ, NUTM1, BCL3, TYMS, CYP1A2, AQP2, SOX10, PRPF40B, ASXL1, RBMX, PDGFC, PCYT1A, SH3BP5, DPP7,
PTGIR, TAF8, PMS2P1, TRPV3, CCR3, IFNA2, GH1, TIMM8A, ERBB4, TRH, CD1A, CD99, SLC16A8, MGAT4C, STK11, KLK8, MOCS2, HNF4A, COL14A1, AMER1, BCOR, GRIK4, EVPL, MEGF6, MLX,
REXO1L1P, SMC3, TGM3, ACCS, ADCY8, TFRC, C1QBP, H2AX, KCNQ1, MATK, SMAD6, CBLIF, NDUFS3, RPS2, ITGAL, RFXANK, PPT1, RARA, DCXR, AFF2, ENOX1, EXTL3, EDNRB, RAB28, OR4M2,
GSAP, SPEN, LEPR, HMOX2, DNAJC5, CCR6, SCN4A, ANGPT1, TMOD4, CLDN6, DEFA3, KLK2, EXOSC8, IL6R, IRAK1, RPS6, FBXO17, LYZL2, CYP26B1, THEM4, IMMT, LAMP1, ANKK1, ALYREF, EPCAM,
SLC24A4, PGF, CKAP2L, PTPN11, PRL, SIX4, CILK1, DKK3, PDLIM2, E2F6, SLC35E2B, KLK7, IL1R1, IKZF3, PRTFDC1, LIPJ, DAG1, TIGD5, ADTRP, PRB4, LCE3D, CCL25, MEMO1, ANXA6, PAX7,
PFN4, LCK, C1S, SRL, DNAJC10, QRICH1, ENO1, AKR7A2, CACNA1F, ELAC1, TNN, DNAAF2, TRIP11, PHB2, KPNA5, MCTP1, TXNL4A, SP3, LCE1C, XKR6, TRAC, ADA, HTR3A, KRT6A, ADCYAP1,
ELSPBP1, ASB2, MYC, APPL1, GIP, PLEKHG5, ZNF778, BCL10, SALL1, DLGAP4, EED, MADCAM1, HEY1, PRSS38, KRT76, DYNLRB1, TAP1, PTGDS, RNASE1, KAZALD1, CLPS, APOE, CD7, SHF, ANXA2,
CD22, ITGAV, PER3, STK32B, TBX2, LAMP3, POLK, PAX5, SIX2, PAK1IP1, UMOD, NTS, SFRP4, THBD, SZRD1, MTHFD1, LMNA, NME2, PIGO, HPSE, COL18A1, TYRP1, SAA1, BCAM, SCN3A,
HOXA3, APAF1, TIMP4, P4HTM, ENTPD1, ESAM, ADAMTS2, NOTCH3, OPN1LW, DSG4, RNF112, CACNA1C, CDKN1C, NR3C2, MUC3A, SFTPB, CPN1, THBS1, FBLN2, CA5A, GLRB, MUC16, KDR, TTC28, CLCN3,
DNMT3B, MYH8, BMPR2, NPL, FFAR1, SCAND1, TWIST2, CAPNS1, SIM2, BRD7, SLA2, FOXF2, AGER, CHRM1, ZC3H13, NCR2, FZD2, ATP2A2, ERCC5, CCL19, CLCN2, TSHZ1, CD151, MSN, CR2,
GDF15, TRIM71, NFKBIL1, SNAP23, SIAE, RAG1, PAPSS1, ADRB2, MTNR1A, MFAP2, GHR, MCM5, HLA-DQB1, COL6A1, MRPS27, PYCR1, DST, CA12, PPIA, CSN2, EGR1, NELL1, PRAMEF20, CNN1, EPB41,
LAMA2, MBP, SUFU, SKP2, PFN1, C1orf174, TLR7, CALHM2, SDF4, PNLIPRP1, TMSB4X, IGFBP5, EEF1A1P6, NKX2-3, NFIX, MYLK, EMP1, CLNK, IGHV5-51, PPAN, LMAN1L, JAK2, SDCBP, CCR7, EXT1,
F11, DEFA1B, CXCL2, SIX5, CP, SLC35D3, HPN, BEST3, ANXA4, VIPR1, CRABP1, FLT4, WDR7, AJAP1, MTRR, MAP2K3, KCNJ1, DDIT3, LRTM1, LMLN, RDH11, MLN, IFNGR1, CD46, CSF3,
CRADD, ENOPH1, TLR8, SALL4, DPYD, MIR31, MIR1244-1, SLC39A13, FBXO2, LSM4, LCN2, ATF3, HAS3, CYP2A6, C5AR1, NDUFA5, EFNA5, RPL19, SMAD5, TPO, EPRS1, FGF14, IFI44, CCR1, IGHV1-2,
KRT9, COX5A, EEF1A1, GPR176, CA5B, CD207, SPRR4, PEX19, PPP3R1, NUP62, DEFA1, B4GALT1, MSRB3, SFTA2, KRTAP1-3, CA14, LDHA, CCL18, MAGEA1, HNRNPA1, ECE1, PADI2, S100P, YBX2, TFG,
ZC3H3, CNTNAP1, ZNF582, PNLIP, CALML6, ASIC2, KRTAP1-1, SNAI1, NOP10, S100G, LIPN, XRCC1, BCL7C, MGAT5, IL21, CD9, BHLHA15, EXD2, BMP2K, LHB, TRPS1, OGN, RAG2, OSTM1, MMP23B,
TES, SH3BP2, HOGA1, C1QB, ACVR2A, SETD2, TKTL1, CARD16, MPEG1, RFC2, ACVR1B, ULK1, SLC2A2, ZEB1, POLDIP3, GLT6D1, PRSS23, OCM2, SARS1, PGLYRP3, FAT1, GC, DUSP6, TRIAP1, CNR1,
CDC42EP2, EXOC3, CHKA, GATA3, TAS2R13, FGF11, FGF16, IGHA1, GPR87, OCM, MATN2, FBXO8, PSG2, DNMT1, NNMT, CKS2, SELP, RIGI, TNFRSF14, ELAPOR2, TLR6, RSPO2, EPHA4, CSTA, IRX3,
DBI, FBLN1, OPA1, FXYD5, BEST2, RNASE7, SPAM1, SOCS2, SPINK1, MTF1, NFKB1, PDGFRB, STX3, TCERG1, DACT1, CDC25C, ONECUT3, CHEK1, RPL21, ENDOG, ITGA11, PI16, CCL23, CA11, BCL11B,
MAU2, RPL27, DICER1, TNFSF10, CAB39L, USP22, SKIL, GPR65, HNRNPH3, MAP3K3, CLSTN1, WWP1, RPS27, PLXNB3, ATG12, MOAP1, TPD52L2, PLXNC1, AK6, COMMD9, RPS27L, TNFRSF10B, PRTG, ATG5, SPPL2A,
EIF4A1, TMED7, PRKDC, PRKAA2, CLDN15, CCNA1, MIR346, ITM2A, MT4, KDM2B, ABCB1, CELSR1, BATF2, GALNT2, GFPT2, USP4, RAB11B, RALB, PPOX, BCAN, ROBO1, IFIT3, ETS1, STC1, FPGS,
RNASE3, MTUS1, IDH3B, PA2G4, CHFR, LTO1, RGS1, SATB1, AATF, SEC62, ALKBH1, PLK1, G3BP1, BMF, SLC20A1, ISCA2, TRIP6, APIP, ROCK1, RGMB, SLC43A2, VPS72, RECK, OAZ1, CDK10,
CLCN5, PLXNB2, COQ6, ASB1, ST7, POT1, HNRNPL, UNC50, TRAF4, TNFRSF10A, MIA2, MIR19A, FAM20B, IGHG1, VWA5A, CMC2, NGRN, ERCC1, HOXD12, ZNF410, SPRR2A, ADIPOR1, FHL2, CDC27, MIR25,
CPOX, FJX1, TPT1, FCGBP, ZFAND5, MBD1, PTTG1, TP73, MIR27B, CNTN6, FLOT2, MOSPD3, ERP29, BLCAP, CEBPZ, MCRIP2, LATS2, RAB43, MIR4315-2, MIR4315-1, PLA2G2D, RALY, MIR210, ING5, FOXQ1,
HLA-DQA2, FZD3, ALDH1A2, KIR2DL3, TEP1, MAP3K7, RND3, ABCD4, PHOX2A, DLX4, ATR, MAN2C1, ASIC1, GGCX, MATN4, ROCK1P1, DPYSL4, LOC102724852, ZBTB7A, ATP6AP1, TAS2R14, EGFL7, TOP1, DLEC1, PDE4DIP,
IDO1, ZEB2, RLN1, HRK, FUCA1, NICN1, XCL1, HES6, KCNK16, ATG7, CREB3, UBE2E3, NME4, NRP1, PLAAT3, GPR160, SEMA3B, LTBP3, TRPM7, VAMP3, HSF2, IFITM1, LSS, ENPEP, SP1,
PHB1, NKX2-6, KCNK1, IFIT1, PAX8, CCKAR, LTBP2, RARRES1, PLAAT1, RASSF2, GOPC, CPAMD8, DAP, SERPINB4, CDK1, GPRC6A, TPD52, TLN1, CIP2A, EIF4B, ST3GAL1, PRB3, GCM2, STPG1, PTPRF,
CAP2, KLHL27, SOX11, ASB14, KIF2C, PCSK9, ARL6IP4, ABCC5, BRD3, DHFR, PHF12, RRAD, TJP2, TUBA1B, MTAP, ADAM10, E2F1, ADIPOR2, SUV39H1, SFTPD, AGK, KCNK5, FGF12, TEX101, UPRT,
FOXJ1, EXOC2, UBAP1, CHST6, PLK2, SV2C, HSPA1L, CASP10, NME3, TRIM44, RFC5, SYNGR1, SCUBE1, RAD21, EP300, SYNGR2, HMGN2, MYRIP, BPIFB4, IL5RA, DAND5, RPL37A, MIR363, SV2B, RHOA,
GRM1, MAP1LC3B, INTS11, UROD, GART, FOXN3, UXT, SRI, CLPB, TAS2R16, CREB3L4, PLA2G10, TRPC3, ANO7, JDP2, ATP6V0D2, CPPED1, NRCAM, HNRNPK, UBQLN3, GLUL, CRIP2, CCNG1, BPIFB3, CHD3,
FDFT1, FGF17, HOXB3, ADAM23, PPFIA1, PSG6, HMGA1, HSP90AB1, PLEKHG6, DEPDC1B, SCNN1D, MAPK11, NPW, PLXNA1, TIMD4, ARX, IL17RE, GABRB1, PDCD4, GFRAL, ULBP3, TRPM4, GNA14, QPCT, EVX2,
CDCA2, PBK, MMP15, UBE2C, NAGK, TXNRD1, CLCN4, INCA1, DNAJB6, LMAN2, ST6GAL2, HSPB1, CAP1, ELAPOR1, DNASE2, TRAF1, SULF2, EIF4EBP1, PKP4, PROKR2, CETN1, SSC5D, KIR2DL1, HYAL1, EXPH5,
PTGES3, OR10A4, FOXP1, CTTN, RHAG, LOXL3, SAMD4A, FOXN1, CLMN, HCN4, ATP2B1, LAMC1, TRMT1, CDSN, TPH1, AKAP6, TARS1, RIC8B, NDUFA13, PSMC5, MBOAT4, MYF6, SIAH1, TUBE1, DGCR8,
U2SURP, NUB1, SLC18A3, CD81, BECN1, PHLDA1, TREH, MED12L, KCNJ15, PIGF, TREM1, MTBP, MAGED4B, MAGED4, TMEFF2, LGALS3BP, JAK1, TMPRSS11D, TBC1D10A, NCLN, CDS2, TENT5A, PIM3, SYTL4, CER1,
CLEC3B, FNDC5, TATDN2, RORB, VAMP4, XCR1, MYRF, PPP1R12A, SESN2, DROSHA, HSH2D, CYB5R2, RAB27B, TPSG1, PNMA1, OR5AC2, CD109, CEP104, RFC3, FXYD6, DPM1, DAAM2, ADCY6, DENR, COPS5,
PIGP, ADH7, STMN1, IPO4, RIC8A, DRD4, RFC4, MPG, ASPH, CYP4B1, HDGF, HDAC9, NCAN, ADAM2, CDK2AP1, CTCF, AIFM1, ISG15, MKNK1, TOR1A, MCAT, MIR214, AGR2, RPS23, ARID5B,
PARP8, FGB, ARF1, ULBP2, BTC, KCNMB4, KLRK1, STX6, ST14, RNF34, ETV4, RAD23A, S100A14, PIK3R4, KIF5B, ZNF79, GRIK1, DIRAS3, ACYP1, SLC7A5, CRIP1, ATP6V1B2, UBE2A, BBC3, IL32,
NSD2, IL5, CSNK2A1, JPT1, ITSN1, POU3F1, GON4L, SNAP25, HDAC1, GNPDA1, GPHRB, STAT2, HIGD1A, GRM2, HECA, ATIC, MMP19, ULBP1, DPAGT1, PCSK6, AQP10, INPP4B, RGN, PLAC8, GPHRA,
C5, SLC25A18, UBC, NME1, CYP26A1, TJP3, WNT9A, EVX1, GPR45, HOXA5, ABCC2, TOB2, LMBR1, GM2A, SFTPA2, AMOTL1, HGFAC, PLXNB1, GABRD, BIRC2, SLC2A10, CDC42, RPS27A, MTDH, KCNH3,
RRM2B, EXOC4, FAM168A, NEU2, IDH3G, PSMB4, FLNC, IL13, DSTN, RFX1, PCDH18, MIR184, PRSS58, GPR78, PIR, STOX1, WEE1, EARS2, MS4A2, NTRK2, ESPN, DBF4, CDK6, HMGCR, CACNA1B,
IDH3A, CASP14, MYH1, REG4, SYNC, PNMA6A, LIMD1, TRPM3, PTGES2, SLC26A6, YJU2B, LPAR5, ABCC9, GGA1, MMP24, MTMR3, SFRP2, ASTL, H2AC14, H2AC7, H2AC12, H2AJ, MACROH2A2, UBB, H2AC17

Set: mouth
The natural opening through which food passes into the body of an animal and which in vertebrates is typically bounded externally by the lips and internally by the pharynx and encloses the tongue, gums, and teeth. (BRENDA Tissue and Enzyme Source Ontology, BTO_0001090)
